# NCI-H2135

Organism: Homo sapiens
Source: Harmonizome dataset Sanger Dependency Map Cancer Cell Line Proteomics
Set type: cell line
Association: gene-cell line associations by differential expression of genes across cell lines
Measurement: protein expression by mass spectrometry

cell line derived from Non-Small Cell Lung Carcinoma Tumour (Cell Model Passports, SIDM00700)

Higher abundance (99):
XPNPEP3, LOC105369582, STAMBPL1, PNP, CIAO1, PRKCA, LOC646034, TMEM230, DPH5, HPCAL1, ZNF706, DR1, POP4, ACY1, ERRFI1, RMDN1, BCL10, TCOF1, CMSS1, HTRA2, PDIA5, SLC38A2, CAPN2, MLKL, SNAPC4,
MRPL52, THBD, LYAR, ACAD11, REXO2, PLIN2, DNAH11, METAP2, NIT1, HS2ST1, PNKP, NUMBL, THOP1, FLNC, CEPT1, STXBP3, GALE, QTRT1, LOC105371637, SLC30A7, GLUD1, MTAP, RAP1A, CCDC25, S100A13,
PHYKPL, ISG15, GTF2B, EIF6, LOC101928572, TIMMDC1, PSMF1, POLRMT, DCAF7, SH3GLB1, HSPBAP1, CISD1, YEATS2, HSPE1, STRN3, TXNRD1, RTCA, TOP1, CDKN2AIP, TOMM34, CMBL, POLG, RPP30, BCCIP, SSNA1,
NSUN2, HSPA4L, TPD52, TMSB10, PKN2, DFFA, SUPV3L1, TRIP13, OSBPL8, TGM1, GSTM3, ZNF280C, CHORDC1, DIMT1, PDE1C, NIT2, SPAG9, CAMSAP3, IMPA1, ZFAND1, HPDL, IPO4, MOV10, ZMYND11

Lower abundance (100):
- AKAP8 (A-kinase anchoring protein 8)
- ALDH3B1 (aldehyde dehydrogenase 3 family member B1)
- APLF (aprataxin and PNKP like factor)
- ATF7 (activating transcription factor 7)
- BASP1 (brain abundant membrane attached signal protein 1)
- BCKDHB (branched chain keto acid dehydrogenase E1 subunit beta)
- CARD8 (caspase recruitment domain family member 8)
- CENPK (centromere protein K)
- COX7A2L (cytochrome c oxidase subunit 7A2 like)
- CPSF7 (cleavage and polyadenylation specific factor 7)
- CRIP2 (cysteine rich protein 2)
- DAG1 (dystroglycan 1)
- DIDO1 (death inducer-obliterator 1)
- DMAP1 (DNA methyltransferase 1 associated protein 1)
- DNAJB2 (DnaJ heat shock protein family (Hsp40) member B2)
- DTYMK (deoxythymidylate kinase)
- DYNLT3 (dynein light chain Tctex-type 3)
- EEFSEC (eukaryotic elongation factor, selenocysteine-tRNA specific)
- EHBP1 (EH domain binding protein 1)
- EHMT1 (euchromatic histone lysine methyltransferase 1)
- F2 (coagulation factor II, thrombin)
- FANCI (FA complementation group I)
- GABARAPL2 (GABA type A receptor associated protein like 2)
- GDE1 (glycerophosphodiester phosphodiesterase 1)
- GGT1 (gamma-glutamyltransferase 1)
- GIT2 (GIT ArfGAP 2)
- GMEB2 (glucocorticoid modulatory element binding protein 2)
- GPX8 (glutathione peroxidase 8 (putative))
- GRK6 (G protein-coupled receptor kinase 6)
- GTF2E1 (general transcription factor IIE subunit 1)
- GTF2E2 (general transcription factor IIE subunit 2)
- GUSB (glucuronidase beta)
- GXYLT1 (glucoside xylosyltransferase 1)
- HDAC1 (histone deacetylase 1)
- HDAC7 (histone deacetylase 7)
- HERC5 (HECT and RLD domain containing E3 ubiquitin protein ligase 5)
- HINT2 (histidine triad nucleotide binding protein 2)
- HLA-C (major histocompatibility complex, class I, C)
- HNRNPDL (heterogeneous nuclear ribonucleoprotein D like)
- ID1 (inhibitor of DNA binding 1)
- IDH2 (isocitrate dehydrogenase (NADP(+)) 2)
- ITIH2 (inter-alpha-trypsin inhibitor heavy chain 2)
- KIAA1671 (KIAA1671)
- KIFC1 (kinesin family member C1)
- LAMC2 (laminin subunit gamma 2)
- LOC105369971
- LONP2 (lon peptidase 2, peroxisomal)
- LRRC1 (leucine rich repeat containing 1)
- MAGED1 (MAGE family member D1)
- MARK3 (microtubule affinity regulating kinase 3)
- MKI67 (marker of proliferation Ki-67)
- MND1 (meiotic nuclear divisions 1)
- MTCL3 (MTCL family member 3)
- MYH10 (myosin heavy chain 10)
- NBEAL1 (neurobeachin like 1)
- NCOA5 (nuclear receptor coactivator 5)
- NEURL4 (neuralized E3 ubiquitin protein ligase 4)
- NFIC (nuclear factor I C)
- NOA1 (nitric oxide associated 1)
- NPM1 (nucleophosmin 1)
- PARN (poly(A)-specific ribonuclease)
- PHLDB1 (pleckstrin homology like domain family B member 1)
- PHLDB2 (pleckstrin homology like domain family B member 2)
- PLTP (phospholipid transfer protein)
- PLXNB2 (plexin B2)
- PNPLA8 (patatin like domain 8, phospholipase A2)
- POLE (DNA polymerase epsilon, catalytic subunit)
- POLR2K (RNA polymerase II, I and III subunit K)
- POU2F1 (POU class 2 homeobox 1)
- PPM1D (protein phosphatase, Mg2+/Mn2+ dependent 1D)
- PPP3CC (protein phosphatase 3 catalytic subunit gamma)
- RAB3B (RAB3B, member RAS oncogene family)
- RBM3 (RNA binding motif protein 3)
- RBM47 (RNA binding motif protein 47)
- RBM5 (RNA binding motif protein 5)
- RBPJ (recombination signal binding protein for immunoglobulin kappa J region)
- SDAD1 (SDA1 domain containing 1)
- SDF2L1 (stromal cell derived factor 2 like 1)
- SIPA1L3 (signal induced proliferation associated 1 like 3)
- SLC35E1 (solute carrier family 35 member E1)
- SLC6A16 (solute carrier family 6 member 16)
- SNAP23 (synaptosome associated protein 23)
- SPECC1L (sperm antigen with calponin homology and coiled-coil domains 1 like)
- STXBP4 (syntaxin binding protein 4)
- SYNE2 (spectrin repeat containing nuclear envelope protein 2)
- TOR2A (torsin family 2 member A)
- TRIM24 (tripartite motif containing 24)
- TSPAN13 (tetraspanin 13)
- TTC17 (tetratricopeptide repeat domain 17)
- TXNDC15 (thioredoxin domain containing 15)
- TYMP (thymidine phosphorylase)
- UBAC2 (UBA domain containing 2)
- UBR7 (ubiquitin protein ligase E3 component n-recognin 7)
- UQCC2 (ubiquinol-cytochrome c reductase complex assembly factor 2)
- USP48 (ubiquitin specific peptidase 48)
- WDR89 (WD repeat domain 89)
- WLS (Wnt ligand secretion mediator)
- ZGPAT (zinc finger CCCH-type and G-patch domain containing)
- ZMYM4 (zinc finger MYM-type containing 4)
- ZNF593 (zinc finger protein 593)

Link: https://cellmodelpassports.sanger.ac.uk/passports/SIDM00700
